# thymidine

Organism: Homo sapiens
Source: Harmonizome dataset GeneRIF Biological Term Annotations
Set type: biological term
Association: gene-biological term associations from literature-supported statements describing functions of genes
Measurement: association by literature curation

A pyrimidine 2'-deoxyribonucleoside having thymine as the nucleobase. (Chemical Entities of Biological Interest Ontology, CHEBI_17748)

Genes (42):
FAS, USF1, MKI67, THBS1, UPP1, TK1, TUBB3, DCK, FOXL2, HNRNPK, ATM, TYMS, RECQL5, PTN, CCL2, GDAP1, HMOX1, DGUOK, CDKN2A, ITGB1, CXCL8, PTGS2, ITGAV, INSM1, ABCA1,
ITGA5, VEGFA, ITGB3, PGR, MAPK3, USF2, IFNA1, HNRNPH1, NT5M, EGR1, GJA1, TK2, TYMP, HNRNPH2, SLC26A4, DUT, DPYD
